body of stomach
Mus musculus, Alliance of Genome Resources curated wild-type expression

Identifier: EMAPA:35810
Parent terms: is a stomach region; part of stomach
Aspect: anatomical structure

Genes expressed here (6):
- Cblif (cobalamin binding intrinsic factor): (TS28, RT-PCR) PMID:34391772
- Arf6 (ARF GTPase 6): (TS27, RNA in situ) PMID:21069828; (TS28, RNA in situ) PMID:21069828
- Lrig1 (leucine-rich repeats and immunoglobulin-like domains 1): (TS28, immunohistochemistry) PMID:30323305; (TS28, knock-in reporter) PMID:30323305
- Atp4a (ATPase, H+/K+ exchanging, gastric, alpha polypeptide): (TS28, immunohistochemistry) PMID:30323305
- Isl1 (ISL1 transcription factor, LIM/homeodomain): (TS28, RT-PCR) PMID:21220053
- Pgc (progastricsin (pepsinogen C)): (TS28, RT-PCR) PMID:34391772
